Organism: Homo sapiens
Source: DisGeNET, all sources
Class: Mental or Behavioral Dysfunction

Score 0.1 to 0.3 (4):
- HTR2A (5-hydroxytryptamine receptor 2A)
- SLC6A4 (solute carrier family 6 member 4)
- KMT2E (lysine methyltransferase 2E (inactive))
- NAA15 (N-alpha-acetyltransferase 15, NatA auxiliary subunit)

Score below 0.1, mostly text-mined (6):
HPD SMS TBX4 SEPHS1 PDSS1 DLGAP3

Disease: Skin-picking
UMLS: C1696701
